# Sec61 translocon complex

Organism: Sus scrofa
Source: Gene Ontology annotations
Aspect: cellular component
Evidence codes: IBA biological aspect of ancestor; IEA electronic annotation

A translocon complex that contains a core heterotrimer of conserved alpha, beta and gamma subunits, and may contain additional proteins (translocon-associated proteins or TRAPs); in budding yeast the core proteins are Sec61p, Sbh1p, and Sss1p. The Sec61 translocon complex functions in cotranslational and posttranslational translocation events.

Genes annotated directly (3):
- SEC61A1 (SEC61 translocon subunit alpha 1): part of, IBA; IEA
- SEC61B (SEC61 translocon subunit beta): part of, IEA; IBA
- SEC61G (SEC61 translocon subunit gamma): part of, IEA

Identifier: GO:0005784
Parent terms: is a translocon complex
